Organism: Saccharomyces cerevisiae S288C
Source: Gene Ontology annotations
Aspect: biological process
Evidence codes: IBA biological aspect of ancestor; IMP mutant phenotype

Genes annotated directly (1):
- ARR3 (Arr3p): involved in, IMP PMID:20655873; IBA

GO term: antimonite transmembrane transport
The directed movement of antimonite into, out of or within a cell, or between cells, by means of some agent such as a transporter or pore.
Identifier: GO:0015699
Parent terms: is a inorganic anion transport; is a transmembrane transport
